Organism: Mus musculus (genes given as human orthologs)
Source: Harmonizome dataset Allen Brain Atlas Adult Mouse Brain Tissue Gene Expression Profiles
Set type: tissue
Association: gene-tissue associations by differential expression of gene across tissues
Measurement: gene expression by in situ hybridization

High expression (1277):
KCNH3, SUMO3, GPR162, SLC38A4, ADAMDEC1, ATP5MC3, WDR35, TMPRSS11A, SHCBP1, BPIFB1, KIAA1614, ATPSCKMT, PARP2, SPATS1, MB, EFCC1, GSTM1, SEMA4B, ADGB, COPE, PIAS4, MSTO1, SPNS3, TNFAIP8, CHCHD10,
NOC3L, OMG, ZYX, BBS5, TM7SF2, TMEFF1, SORD, IFI44L, RNF13, CREB3, B3GALT4, KLF1, TAS2R41, DAZAP2, TTC23L, KLHL32, GRM8, FBXO32, FKBP3, ASB13, TNFAIP2, HSPG2, GTSE1, ALPK2, RBKS,
PSAPL1, SERINC3, TAF4, MBNL1, POLR2A, OPA3, TYSND1, FGF1, ATF7IP2, MSRB1, PAOX, GTF2E1, FA2H, TEX2, COX6B1, ARHGEF6, CPXM1, NCS1, MARK4, TCHHL1, LIG1, QTGAL, CCDC116, SECTM1, PPP1R14A,
SLC16A7, OVCH2, CMTM5, RHOJ, LETM2, ANKRD11, IQSEC1, STK24, TNFSF15, TAS2R46, PACS2, KANK4, ECSIT, TMT1B, CFAP107, DMAC2, EEFSEC, SBSN, SNX27, THUMPD1, RNASEH2A, QKI, PGCKA1, MANEA, GPHB5,
SPOCK2, JAK2, ZCWPW1, RAMP2, TMEM190, SPMIP9, RANGAP1, COA4, CUL5, NHERF2, STEAP4, SCRT2, CPAP, CLEC11A, TTBK1, ANLN, TKTL2, ANKRD13D, PDZD7, DAAM2, TMC6, ACSL4, NLRP6, KRT40, TMEM125,
PER2, OGFOD3, INHBB, GGCT, KPNA7, KLHL15, CNOT6, TSFM, NLRX1, CNN1, SLC12A3, PRKDC, GLTP, APOB, AGO3, FANCD2OS, SLC12A7, YBX2, SLC39A13, STK11IP, TNFRSF14, SLC51B, SLC3A2, C1orf198, OASL,
CMTM3, PLEKHG3, SLC16A4, NDUFS8, PSMD14, ZSCAN29, MYO3B, KGD4, GSX2, MED31, TMEM17, ELAVL1, TBX15, IRAK1, BCL10, NPC1, KIAA0825, CNTN5, PHLDA1, DNAJA3, CHAD, CNIH1, CCDC81, SEC16B, TTC9C,
C8orf33, COX14, BEND3, ZNF503, TMEM63A, RYK, CDYL2, SLC20A1, CDC50B, TMCO4, NHLH1, PHOX2A, IL17RC, FABP12, ACTL7B, ESRRB, PRKCI, COXFA4, KCNK18, RYBP, FBXO17, METTL21C, MOCS3, OOEP, SLC38A1,
TMEM171, DLAT, DBNL, DPPA4, GOT1, MZT2A, TALDO1, CDC5L, ASPNAT, LILRB3, OSTN, CLPX, SNURF, MOG, MTMR4, CARHSP1, PLA2G4A, GPR75, SLAMF1, CA2, NBEAL2, ETNK1, ENPEP, UBA3, HDHD2,
NDRG1, S100A16, EFCAB11, ATP5PF, TRPM6, TLX2, RGS7, SERPINB1, H1-2, VWA8, PCBD2, ATP5PO, AHR, EVI2A, SMURF1, MOSPD3, ABHD10, SNN, ASPHD2, DMBT1, AP1G1, VEZF1, EDDM3B, SLC17A2, DDHD1,
ENPP6, ENPP5, PNRC1, GALNT1, NOD2, RHOG, KLF2, TUBA3E, GSTA3, TAOK2, GGT6, SMPD2, OLIG1, ATP5MJ, BEX3, CATSPER2, PSAT1, BHLHA9, AKAP3, ZC2HC1B, TJP3, PCDHAC1, MYO6, MASP2, EMILIN2,
MTBP, MRPL36, LMOD2, BTN1A1, PHYKPL, TICAM1, RAB13, SYAP1, MRPS31, KLF11, DYNC1LI2, NUF2, MOSPD1, P2RY13, CUEDC2, GRAMD2B, CELA1, C10orf88, DHX34, ESPL1, NDE1, KPLCE, ADAMTSL5, PITX1, SEZ6L2,
PLLP, ATPAF2, FAM168B, NOL12, COL16A1, SLC38A2, FSHB, ARF5, TRIM8, KCNMB2, ALX4, ANKRD44, BCL2L1, ISG15, RCAN2, JAM3, SCNN1G, TSTD2, UTP6, TRIM55, BBS7, TMEM185B, PLEKHM3, ABHD11, MAG,
TONSL, HCK, USP50, METTL13, BRI3BP, CLDN18, MOGAT1, SLC30A10, SLC25A42, DUS1L, IDNK, TFAP2D, ATL3, PGAM1, PRSS42P, FNDC8, ZNF707, NDUFA5, KLKB1, IBTK, INHBC, PRSS22, MFSD6L, ELAPOR2, RAB39A,
MORN3, RGS1, ECHS1, ARHGAP30, RNF14, MATCAP2, EGF, PKMYT1, PSMB7, TAF13, CBX8, RPP21, ARL2BP, KCTD5, GFPT2, RANBP1, SART3, DNLZ, EEF2, EIF4EBP3, ZNF263, IMPG1, GOLGA5, CCNE2, MOK,
ARHGEF12, HAO2, RUBCNL, EPB41L5, ETHE1, RBM4B, INPP5F, NDST2, UCP3, DNAAF6, ELOC, TTLL7, PSMB10, GPR84, DAAM1, RNF222, LCORL, PSMA5, CYTH2, PCYT2, AIF1L, DCTN3, SLC6A9, MTFR1L, NFKB1,
CMTM8, ATP1A2, GAS2L3, MMP3, OR51E1, CACNG1, HYAL1, USP39, ITIH5, CABP4, TRIM31, PIKFYVE, PLET1, JUND, TRIOBP, CDS1, HOXD9, CFAP97, HAO1, DBP, RTRAF, SEC11C, ZNF358, HACD4, NLRP5,
NT5C3A, FTH1, PLD1, ZSCAN30, ATOX1, SELP, MBP, SLC25A3, CTDSPL2, ZFP91, ZBTB21, IL4R, RWDD2B, SNX11, LTC4S, RBM34, IFT22, CLDN22, NAA60, PASK, TMEM14C, FGF19, EBP, EFR3B, NDUFV2,
DDX39A, SAMD11, ARL5A, SCN10A, CLCN6, RBMX2, OLFML1, PIR, MS4A7, SOX10, CCDC184, SUMO1, PRRX2, GIN1, PCTP, OCM, PLEK2, SDF4, KANSL2, BAK1, SRBD1, RSU1, DDI2, SMAP2, SH3RF3,
HES6, GALC, VARS1, HDLBP, HCN3, PEX11G, ZFP3, RBM44, PRPF18, ETV6, WDR18, CYTH1, MRPS18B, HIGD1C, AURKAIP1, NUDT1, ZMPSTE24, RBBP8, AIRE, MAPKAP1, CCNB2, LY6G5C, MYC, VSTM4, TMEM38B,
PDLIM2, CKB, NDUFA3, CD226, DNAJB13, ODF4, MAP2K6, TMC3, RMND5A, COPS7A, ZNF879, SLC16A12, SPTSSA, ADSS1, TEX264, BCAS3, EDN3, BAX, SYCN, IL13RA1, C19orf47, GNAT2, KLK6, YJU2B, STX8,
TUT4, DENND4B, FARS2, KCNH8, RHBDF2, ACSL3, USP54, FBXL7, RND3, GADD45GIP1, RPL7A, NFE2L1, RBM38, GFAP, CCL21, CLDN17, GTF3C5, SULT4A1, WSCD1, ZNF354A, CASP8AP2, RPS27A, SLC25A24, USP15, ANTXR2,
ASPDH, MYL12B, RNF115, PACSIN2, ORC3, DNAJC9, ABHD4, TMEM184C, FAM228B, S100B, KLF7, PTTG1IP, FABP5, APC, HIP1, RIOK1, CYP27A1, KRCC1, ELL3, ZFYVE19, PARVG, AZIN1, LAT2, PLG, PPP1R13B,
BMP8A, WNT9A, DUSP23, MOB3B, COL9A1, TBC1D4, TWF2, ACTA2, CYB561D2, PCYT1B, AGR2, SIGMAR1, MAP7, LRPPRC, IMPA2, CTSB, NHP2, LAMB2, UBE2N, PANX3, CLDN12, PGLYRP1, GKAP1, GLUL, HCRTR2,
PRR5, UBE2Q2, JUN, DNAJC21, LIAS, SIRT2, SYTL2, CIB3, SLC9A1, WNT1, MIOX, NDUFV1, SMIM12, DOK1, FOLR2, TUBB3, FBRS, PPCDC, TAF5L, C6orf136, CD180, CIDEB, PPP4C, EPHB4, RPL13A,
ALPK3, COPS7B, C16orf86, MAP1LC3B, C1orf74, AKR1D1, COL19A1, RALGAPA2, RNF170, HMOX1, CHMP1A, PRODH2, BAZ2A, PALB2, WNT3A, CTRL, GABARAP, TNFSF4, QNG1, TMCC3, TREX1, RAP1GAP, PTGER4, RAP2C, ZSWIM7,
CARNS1, TRDN, MMP10, STRIP1, UBQLNL, RPS6KA6, EMC7, SPAG1, SPESP1, HAUS4, SLC4A1, FIBIN, CSF1, KLK10, ENDOD1, RCOR1, STK38L, TMEM143, RPS28, POGLUT2, PGR, NCOA4, MAPK9, PMM1, CLDN11,
MPZL2, ZNHIT1, KMO, ELOVL1, CLUH, THRSP, QPRT, USP42, IQSEC3, FAHD1, LOC102723899, HSD3B1, ACTR5, GKN1, PSMC2, KAT5, CREM, CDKAL1, NDUFV3, PTPRCAP, SHH, CYSLTR2, SECISBP2L, STMN4, FRMD4B,
ATP6V0A4, EIF3J, CSRNP1, DCAF8, ZNF623, PIGQ, SLX4, PPCS, FRG1, CMKLR2, GPAT4, MICALL2, GRAP2, CHPT1, HEATR6, COQ5, SMG8, ARHGAP42, CD248, DNAAF2, APAF1, RASSF2, SIGLEC8, TNFRSF21, AIMP2,
ZNF622, SERPING1, NXPE3, PDZK1IP1, CRYBG2, CISD2, ENKD1, MINAR1, MED27, C10orf71, CCR1, RNF41, MAP1A, PSMB1, CAPN2, SYN1, HSD17B2, ARID4B, GML, HTT, PHB1, MGARP, VPS37C, CERS2, DDX27,
PLPP5, MTMR10, FOXD2, STON1, CLDN10, SLC51A, CA14, DISP2, ZNF385B, OMP, HES7, TMEM65, CCDC25, VDR, BMP6, PARM1, ZMAT4, SDR42E1, LRRN4, DCBLD1, PANX2, IL2RB, PDGFRB, FGL2, CENPQ,
GLP1R, APBB1, GLE1, FRS3, RBM28, DFFA, SINHCAF, NUP153, UGT1A3, CLRN3, ADHFE1, ENAH, SYPL1, ZG16, TFAM, LPP, FZD6, VPS11, SMG5, TFB1M, NKAIN3, SMAD7, BID, CCL25, LIF,
LMBR1L, LPXN, VSIG10L, IRF7, NANS, ATP8B2, FBXL21P, HMOX2, CTF1, TIMM50, MARCO, REPS1, ETAA1, PACRGL, FCGR2B, NME4, TNFRSF1A, GORASP2, CPTP, MROH7, RABL3, APOBEC3B, IRX2, CERS3, GPN3,
FASTKD4, BRCA2, TEX12, IRF9, USB1, CLASP1, SBNO2, MINDY1, EP400, EVI2B, TRAF7, ZP3, E2F2, DPT, CPLANE1, GPR157, ALDH1L1, SPRY1, INPP5J, BSG, FLT3, TAF1D, TNFRSF11A, EIF4ENIF1, FAM199X,
SYCE2, PTPN22, SNAP29, PUM3, RPS12, TGFBR3, NAT1, SERP1, H2AJ, LAIR1, TRPT1, ANKRD33, TMEM94, MYO1D, SGCG, FASTKD2, ALDH1A3, ALKBH2, ADPRH, SLC23A1, CCL22, EIF5A, IL6R, PRG3, STAMBPL1,
OSBPL9, INTS4, HLA-DQA1, SDR39U1, ABCA2, ATP8A2, BEST2, LIMK2, CCL2, TGFB1I1, MIER1, CHM, RPA3, GPR37L1, VEPH1, RSAD1, HS6ST2, AK3, ADRB2, RPP40, AFM, DYNLRB1, CCDC127, MNAT1, PLAAT3,
POU2AF1, CCNH, CCS, IRX1, RBM47, C14orf119, RELB, FAM76B, RPS13, PIGP, PELI2, ACTB, HMGXB3, RNF144B, SPINT4, ELOVL3, DNAJB4, NDUFA2, ISYNA1, YTHDF3, SLFN5, EARS2, TMEM144, PFN1, GUCY2F,
ARHGEF1, TIPIN, HCN2, C1GALT1, FBXO2, HSF2, GSTP1, GANC, ABHD14A, TRAF5, MYRF, GPN2, TMEM160, DRAM2, PDK3, HSD17B13, TRIB3, TAPBP, CPA1, SHQ1, VILL, CFAP74, HGS, CRIP1, FOXL1,
DGAT1, NOL6, CD164L2, WDR74, DPH6, FCER1A, FSIP2, THTPA, SGSM3, UPK1B, CD84, HNMT, ANO4, GSDME, IMP3, APLNR, PLIN4, ADAMTS14, BIN1, TRAK1, OR51I1, NOP56, TOGARAM2, DYNC1I1, CD109,
PUDP, PRDM15, GMNC, TMEM161B, PSMA7, PIGF, TMEM248, TRIP4, CSHL1, WDR55, TNNI3, SMPDL3B, ADI1, TSSK3, CINP, RERG, COL6A6, PICALM, CASKIN2, ADCYAP1R1, NUDT4, SMPX, ZNF827, CRIPTO, PIK3C2B,
PMP22, PHLPP1, DNAL1, PSME3IP1, SLC7A6, SEC16A, RNPS1, ITFG2, C11orf86, SERPINB7, PPIP5K2, MGST3, TRNP1, FAM89B, CFAP161, NACA, PCDHGA11, TIMM22, ADTRP, TPD52L2, CIMAP1D, LRRC27, PDCD11, TCEA3, ATP6AP1,
SUPT5H, MS4A5, NFKBIE, SHROOM1, VKORC1, SLC35F6, THOC3, NOX3, RNF144A, MOGAT2, TXNRD2, ESRRG, COPG2, TRAT1, ACAT1, JADE1, TARS2, IGF2BP1, EPRS1, CLCC1, KLK3, EDEM1, CHRAC1, UCK2, EMCN,
PGM2, CIMIP2B, ASPA, NFAT5, HERC6, SIRT3, PNPLA2, TMPRSS11D, CHAF1A, IL1R2, ALKBH3, HPS3, CRBN, MANSC4, ELAVL2, RHOC, LIN9, WNT8B, RIN2, WEE2, TNNT3, BMP15, DUS4L, LRRC59, NXPH2,
PADI2, PTK6, PCDHA2, LOC81691, SLC38A7, MLXIPL, BBOX1, ATP5PB, TSC22D4, ABHD14B, TUBG2, MTRR, GPR137, GYS1, PCDHGA2, SCN7A, REL, ERCC6L, STOML2, KIF13A, ADIPOR2, LYPD3, DSE, RPL24, SLCO3A1,
PIP4P1, SLC9A8, AR, POPDC2, COX7B, ADAMTSL3, ZNF385A, NDUFB8, SURF1, LHFPL1, APLP2, STAB1, FOXF1, PIK3CA, KDM8, FABP3, MGP, AMFR, RBPMS2, FBXO44, ME2, REEP4, UGT1A6, FASLG, UBE2V1,
PON3, CCDC92, GAS2, CANT1, ZFYVE9, GFI1B, RNF145, UNC5B, ELOVL5, HDX, HOXB13, LRP2BP, CETN3, ADH7, BARD1, LRRC49, TBC1D9B, SBK3, PCDHB16, ZNRF1, SPO11, RIC3, BCL3, SLC16A10, TRAP1,
IARS2, RUVBL2, TAS2R60, IL17RB, C22orf23, NKAIN1, ACYP2, SPAM1, LRRC42, DNASE2, C4orf36, MYH14, FNBP1, WNT10B, N4BP3, PRDM5, LIFR, AOX1, F3, DDAH2, FGFBP3, UBQLN1, NDUFS6, CRTAC1, G3BP1,
TMEM237, RAP1GAP2, INTS12, CDC42EP1, BCAN, SKIC3, CREB3L3, SOAT2, WDR31, SLC5A2, PSMB5, OGFOD2, PHLDB2, SLC20A2, SC5D, CCDC8, SLC25A22, CAPN9, CTIF, MYSM1, HAND1, TOX3, VWA1, ILRUN, PTCD2,
GAS6, FGFR4, CREBZF, HMBOX1, FMNL3, PBLD, CMC2, PNOC, SEMA7A, HMGCS2, WIPF1, RFX1, KLHL18, SPP1, MCPH1, D2HGDH, SCN11A, PLCD1, CWC22, TTLL12, CCT3, AUH, PATZ1, RARS2, EPAS1,
ZFAND2A, PRDM11, MSH5, NUDT22, MYO5A, ZZEF1, RORC, SLC9B1, USP49, MRPS35, MID1, ACRV1, SEPTIN1, RPS16, AJUBA, IQCF1, SCPEP1, GAS2L1, APLP1, CXCR2, ADM, CASP8, CRIP3, XRCC2, FBLIM1,
TMEM205, PELI3, TEX36, CAV1, TMEM209, SH2D4A, DHRS11, AKAP11, COA3, ANK1, FST, C5orf46, TEPSIN, FBLN1, METTL18, MROH1, TNK1, MSR1, WDR46, ALDH1A1, RXRB, HOMER2, ABAT, AVPI1, DUOXA1,
SARDH, WDR72

Low expression (338):
OR1L8, RNFT1, TRIM40, ETV2, LHX9, NRM, PRAG1, ARHGEF39, ZNF91, PTPRC, LEPR, QPCTL, H2BW2, PPP1R3B, MAN2B2, SCML4, CEP89, RUMY1, SHISA7, DOCK4, COCH, HES2, OR14J1, WDR19, DKC1,
SNRNP40, PTPN5, TMEM86B, CTNNA2, DNHD1, GPBP1, SEMA4C, PDS5B, PTGES, ORC2, EGFLAM, RAC3, ZC3H3, PLEC, LINGO3, MMP24, STK32B, ITGAE, OR1Q1, HEPACAM2, OSBPL8, PI4KA, PSIP1, RFC1, RAB9B,
CRISPLD1, CIB4, GLIPR1L2, GFOD2, SLC9A2, SEL1L3, FBXL3, CSNK1G1, ZMIZ2, CNBP, CDK12, NTM, TRAPPC6A, ZC3H11A, LYPD8, DLC1, SRI, RIPOR2, FARP1, CNTRL, CRYZL1, CCK, ZNF467, NDUFS1, DDX50,
E2F5, AJAP1, HECTD4, GPR149, HDAC2, PTPN2, GIGYF2, TET1, MGAT4A, SAXO6, TWIST1, TOB1, GNB4, KIF24, RAB12, FKBP5, MMD, GBE1, BBIP1, BORCS6, ARHGAP1, TOX, MED16, EIF4B, CACNA2D4,
IL1RAP, PAQR3, CYB561, CSRP2, STOX2, HMGN1, RILPL2, QSOX2, NPAS2, KIF3A, FGR, CYP27B1, TIMP2, SRSF7, ZMYM6, USP34, ZBTB37, RETREG3, ARRB2, CLIP2, ATE1, LANCL1, RAD21, FBXL14, SYCP1,
RPL21, BRD10, ACVR1B, ITGB1BP2, NWD2, SERTM1, ZER1, CAMK1, TTC13, CHRNA3, SYNJ1, SPAG8, KIF2B, ETF1, KRT1, SYT1, TFF1, IL7R, CPT1C, PTPN9, FGFR3, CAPN10, CRELD2, PSME2, COLGALT1,
SCAI, DUSP11, TNXB, TINAG, ZMYM4, AP4E1, TES, NCAN, DMRTC2, PCIF1, CD200R1L, ZNF830, DPP10, ORC6, PPP1R11, WDR54, CCNC, PGRMC1, REV3L, ACTRT2, OPLAH, YPEL1, C2orf69, SMARCAD1, PRRG3,
POSTN, CYB5B, EP300, CSE1L, DBR1, DSCAML1, PLXNA2, CHST9, E2F3, IP6K1, GTF2I, POLE, PCSK2, TTC5, GMEB2, AMN1, ATP4B, USP28, SFRP5, CNNM4, RFC5, AXIN2, DUOX1, RAB11FIP4, NOP58,
CACNA1G, CDCA8, PCMTD2, ATP9A, TBC1D16, HR, NLGN1, PWWP3B, WASF3, DALRD3, CUTC, IL5RA, ADRM1, LACTB2, EFCAB9, GNAI1, TMEM131, APEX1, CNTN4, ZMYM5, LIN7A, SETD1A, RASL11B, GOLM2, HIPK3,
PLAU, PINX1, PTPRA, GNPDA1, RAB43, GID8, DLG2, LRRN2, FHIP1B, PKDREJ, RAPH1, INHBA, SLC2A12, JPH4, KMT2C, ZNF804A, NOP14, SLC35A4, KLHL30, TCAF1, PCLO, CDC27, TCOF1, FAM47A, NKTR,
USP10, PCNX4, ZNF444, PPT2, POU3F2, ELP6, KANSL3, DCLRE1C, GAL3ST2, ATRIP, CAMK2A, RAI1, GPM6A, GSPT2, TJP1, BRWD1, ADGRL3, ARV1, FLVCR1, MID1IP1, PTOV1, COL20A1, DISP3, PTPRK, DHRS4,
FGF14, CPSF6, KAT14, SAMD5, CDK13, LYG2, SYT14, RANBP9, SAMD14, FAM107B, WDR17, TVP23B, TAS2R31, SYNPR, NAPB, MRC2, MALT1, NOC4L, ZFP37, CLEC12B, CCDC59, CASP3, LYPD5, UCN, MEFV,
ZFYVE27, GDF1, GLMN, LPCAT3, HIRA, ZP1, SNAI3, GNS, CBFA2T2, MAN1B1, PCK1, ACVR2B, GRK5, SET, PAPOLB, CHCHD4, ABCA8, CDKL5, FGD1, MYDGF, CTH, IFTAP, UBL3, TMEM179B, FYRD1,
SNX15, SEC14L1, KCNJ4, ZFYVE1, NLN, MPV17L, LIMD2, PLEKHA4, HARBI1, TRIM35, FMN2, PRKCG, CCDC138

Gene set: Nucleus of the trapezoid body
